GO term: retinol binding
Species: Canis lupus familiaris
Database: Gene Ontology annotations
Description: Binding to retinol, vitamin A1, 2,6,6-trimethyl-1-(9'-hydroxy-3',7'-dimethylnona-1',3',5',7'-tetraenyl)cyclohex-1-ene, one of the three components that makes up vitamin A. Retinol is an intermediate in the vision cycle and it also plays a role in growth and differentiation.
Identifier: GO:0019841
Synonyms: vitamin A1 alcohol binding; vitamin A1 binding
Parent terms: is a retinoid binding; is a vitamin binding; is a alcohol binding
Child terms with annotated genes: all-trans-retinol binding (1)
Aspect: molecular function
Evidence codes: IBA biological aspect of ancestor; IEA electronic annotation

Genes annotated directly (3):
- RBP4 (retinol binding protein 4): enables, IEA
- RBP3 (retinol binding protein 3): enables, IBA; IEA
- ADH4 (alcohol dehydrogenase 4 (class II), pi polypeptide): enables, IEA

Further genes annotated to more specific terms (1):
RBP1
